Organism: Rattus norvegicus
Source: Rat Genome Database disease ontology annotations
Evidence codes: ISO sequence orthology

Genes annotated directly (1):
- Thoc2 (THO complex subunit 2): ISO from OMIM; ISO from ClinVar PMID:25741868

Disease: arthrogryposis multiplex congenita-7, X-linked
An X-linked recessive disorder characterized by the development of joint contractures in utero. Caused by hemizygous mutation in the THOC2 gene on chromosome Xq25.
Identifier: DOID:9009090
Synonyms: AMC7
Parent terms: is a arthrogryposis multiplex congenita
